Organism: Macaca mulatta
Source: Gene Ontology annotations
Aspect: biological process
Evidence codes: IBA biological aspect of ancestor; IEA electronic annotation

Genes annotated directly (2):
- TMEM106B (transmembrane protein 106B): involved in, IBA
- VPS52 (VPS52 subunit of GARP complex): involved in, IBA

Genes annotated directly: involved in, IEA (15):
M6PR, PCSK9, SNTB2, POMK, GRN, IGF2R, ATP13A2, NEDD4, PSAP, VPS4B, AP3D1, VPS4A, LYSET, VPS53, VAMP7

Further genes annotated to more specific terms (85):
- LYST
- VPS16 (VPS16 core subunit of CORVET and HOPS complexes)
- MFSD1 (major facilitator superfamily domain containing 1)
- MTM1 (myotubularin 1)
- VPS41 (VPS41 subunit of HOPS complex)
- ARL8A (ADP ribosylation factor like GTPase 8A)
- EHD3 (EH domain containing 3)
- RUFY4 (RUN and FYVE domain containing 4)
- SLC17A9 (solute carrier family 17 member 9)
- TM9SF1 (transmembrane 9 superfamily member 1)
- MGRN1 (mahogunin ring finger 1)
- VPS39 (VPS39 subunit of HOPS complex)
- SLC30A3 (solute carrier family 30 member 3)
- GPRASP1 (G protein-coupled receptor associated sorting protein 1)
- VPS18 (VPS18 core subunit of CORVET and HOPS complexes)
- PINK1 (PTEN induced kinase 1)
- CHMP6 (charged multivesicular body protein 6)
- ANKFY1 (ankyrin repeat and FYVE domain containing 1)
- SCARB2 (scavenger receptor class B member 2)
- CHMP4A (charged multivesicular body protein 4A)
- TPCN2 (two pore segment channel 2)
- VPS54 (VPS54 subunit of GARP complex)
- SCYL2 (SCY1 like pseudokinase 2)
- VPS33A (VPS33A core subunit of CORVET and HOPS complexes)
- PRKN (parkin RBR E3 ubiquitin protein ligase)
- UBXN6 (UBX domain protein 6)
- CLU (clusterin)
- DTX3L (deltex E3 ubiquitin ligase 3L)
- AKTIP (AKT interacting protein)
- PLEKHF1 (pleckstrin homology and FYVE domain containing 1)
- ZFYVE16 (zinc finger FYVE-type containing 16)
- ARL8B (ADP ribosylation factor like GTPase 8B)
- SLC30A4 (solute carrier family 30 member 4)
- CHMP1B (charged multivesicular body protein 1B)
- VIPAS39 (VPS33B interacting protein, apical-basolateral polarity regulator, spe-39 homolog)
- AP4M1 (adaptor related protein complex 4 subunit mu 1)
- DCTN1 (dynactin subunit 1)
- PLEKHM1 (pleckstrin homology and RUN domain containing M1)
- VCP (valosin containing protein)
- NPC1 (NPC intracellular cholesterol transporter 1)
- CHMP2A (charged multivesicular body protein 2A)
- PLEKHF2 (pleckstrin homology and FYVE domain containing 2)
- CHMP3 (charged multivesicular body protein 3)
- EPG5 (ectopic P-granules 5 autophagy tethering factor)
- GNPTAB (N-acetylglucosamine-1-phosphate transferase subunits alpha and beta)
- CLN3
- SNX32 (sorting nexin 32)
- BIN1 (bridging integrator 1)
- HGS (hepatocyte growth factor-regulated tyrosine kinase substrate)
- TRAK1 (trafficking kinesin protein 1)
- SLC45A1 (solute carrier family 45 member 1)
- SNX16 (sorting nexin 16)
- SLC30A2 (solute carrier family 30 member 2)
- CHMP4B (charged multivesicular body protein 4B)
- HSPA8 (heat shock protein family A (Hsp70) member 8)
- RAB7B (RAB7B, member RAS oncogene family)
- A0A5F8A6J7
- BECN2 (beclin 2)
- TGFBRAP1 (transforming growth factor beta receptor associated protein 1)
- NPC2 (NPC intracellular cholesterol transporter 2)
- LAPTM5
- CHMP2B (charged multivesicular body protein 2B)
- GGA3 (golgi associated, gamma adaptin ear containing, ARF binding protein 3)
- CCDC91 (coiled-coil domain containing 91)
- RAB7A (RAB7A, member RAS oncogene family)
- SORL1 (sortilin related receptor 1)
- OSBPL1A (oxysterol binding protein like 1A)
- FHIP1B (FHF complex subunit HOOK interacting protein 1B)
- MVB12A (multivesicular body subunit 12A)
- HOOK1 (hook microtubule tethering protein 1)
- GAK (cyclin G associated kinase)
- LAMP2
- A0A1D5QK65
- CHMP4C (charged multivesicular body protein 4C)
- SORT1 (sortilin 1)
- SNAPIN (SNAP associated protein)
- CHMP7 (charged multivesicular body protein 7)
- DENND3 (DENN domain containing 3)
- CHMP5 (charged multivesicular body protein 5)
- KIF13A (kinesin family member 13A)
- HOOK2 (hook microtubule tethering protein 2)
- GCC2 (GRIP and coiled-coil domain containing 2)
- HOOK3 (hook microtubule tethering protein 3)
- AP1G1 (adaptor related protein complex 1 subunit gamma 1)
- RBSN (rabenosyn, RAB effector)

GO term: lysosomal transport
The directed movement of substances into, out of or within a lysosome.
Identifier: GO:0007041
Parent terms: is a vacuolar transport
Child terms with annotated genes: protein targeting to lysosome (19); endosome to lysosome transport (39); lysosome to ER cholesterol transport (5); Golgi to lysosome transport (12); mitochondrion to lysosome vesicle-mediated transport (2); zinc ion import into lysosome (4); purine nucleotide import into lysosome (1); transmembrane transport from lysosomal lumen to cytosol (2); late endosome to lysosome transport (19)
